Organism: Homo sapiens
Source: Probes & Drugs

Targets (5):
- TNF (tumor necrosis factor): biochemical pActivity 5.54
- MEN1 (menin 1): biochemical pActivity 5.3
- KMT2A (lysine methyltransferase 2A): biochemical pActivity 5.3
- NOD1 (nucleotide binding oligomerization domain containing 1): biochemical pActivity 5.51; cellular pActivity 5.51
- NOD2 (nucleotide binding oligomerization domain containing 2): cellular pActivity 5.73

Compound: WAY-299096
